# Abnormal Sperm Mitochondrial Morphology MP:0014465

Organism: Mus musculus
Source: Enrichr library MGI Mammalian Phenotype Level 4 2024
Set type: genes associated with a phenotype
Resource: http://www.informatics.jax.org/

Genes (9):
- AU040320 (expressed sequence AU040320)
- Cfap119 (cilia and flagella associated protein 119)
- Lancl1 (LanC (bacterial lantibiotic synthetase component C)-like 1)
- Ncoa5 (nuclear receptor coactivator 5)
- Septin4 (septin 4)
- Slc26a8 (solute carrier family 26, member 8)
- Slirp (SRA stem-loop interacting RNA binding protein)
- Taldo1 (transaldolase 1)
- Vps13a (vacuolar protein sorting 13A)
